negative regulation of hippo signaling (GO:0035331)
Drosophila melanogaster, FlyEnrichr library GO Biological Process 2018

Set type: genes annotated to a Gene Ontology biological process

Genes (20):
- par-1 (par-1)
- Hipk (Homeodomain interacting protein kinase)
- Herc4 (HECT and RLD domain containing E3 ubiquitin ligase 4)
- Cka (Connector of kinase to AP-1)
- jub (Ajuba LIM protein)
- Zyx (Zyxin)
- mnb (minibrain)
- Slmap (Sarcolemma associated protein)
- wap (wings apart)
- Fgop2 (Fibroblast growth factor receptor 1 oncogene partner 2)
- Mob4 (MOB kinase activator 4)
- Rassf (Ras association family member)
- ds (dachsous)
- Strip (Striatin interacting protein)
- Ack (Activated Cdc42 kinase)
- Smurf (SMAD specific E3 ubiquitin protein ligase)
- dachs (dachs)
- Pp2A-29B (Protein phosphatase 2A at 29B)
- mts (microtubule star)
- Dlish (Dachs ligand with SH3s)
